Gene list: JmjN domain
Species: Homo sapiens
Database: Harmonizome dataset InterPro Predicted Protein Domain Annotations
Link: https://www.ebi.ac.uk/interpro/entry/IPR003349
Set type: protein domain
Association: protein-protein domain associations by sequence similarity to domain signatures
Measurement: association by computational motif search

Genes (10):
- JARID2 (jumonji and AT-rich interaction domain containing 2)
- KDM4A (lysine demethylase 4A)
- KDM4B (lysine demethylase 4B)
- KDM4C (lysine demethylase 4C)
- KDM4D (lysine demethylase 4D)
- KDM4E (lysine demethylase 4E)
- KDM5A (lysine demethylase 5A)
- KDM5B (lysine demethylase 5B)
- KDM5C (lysine demethylase 5C)
- KDM5D (lysine demethylase 5D)
